Disease: Congenital intrinsic factor deficiency
Species: Homo sapiens
Database: Orphanet rare diseases and associated genes
Description: Congenital intrinsic factor deficiency (IFD) is a rare disorder of vitamin B12 (cobalamin) absorption that is characterized by megaloblastic anemia and neurological abnormalities.
Identifier: ORPHA:332
Parent terms: is a Disorder of cobalamin metabolism and transport; is a Constitutional megaloblastic anemia due to vitamin B12 metabolism disorder

Associated genes (1):
- CBLIF (cobalamin binding intrinsic factor): disease-causing germline mutation(s), PMID:14695536
